Organism: Homo sapiens
Source: miEAA, GO Annotations indirect mature (part 2 of 2)

microRNAs, continued:
hsa-miR-4726-5p, hsa-miR-4727-3p, hsa-miR-4727-5p, hsa-miR-4728-3p, hsa-miR-4728-5p, hsa-miR-4729, hsa-miR-4730, hsa-miR-4731-3p, hsa-miR-4731-5p, hsa-miR-4732-3p, hsa-miR-4732-5p, hsa-miR-4733-3p, hsa-miR-4733-5p, hsa-miR-4734, hsa-miR-4735-3p, hsa-miR-4735-5p, hsa-miR-4736, hsa-miR-4737, hsa-miR-4738-3p, hsa-miR-4738-5p, hsa-miR-4739, hsa-miR-4740-3p, hsa-miR-4740-5p, hsa-miR-4741, hsa-miR-4742-3p,
hsa-miR-4742-5p, hsa-miR-4743-3p, hsa-miR-4743-5p, hsa-miR-4744, hsa-miR-4745-3p, hsa-miR-4745-5p, hsa-miR-4746-3p, hsa-miR-4746-5p, hsa-miR-4747-3p, hsa-miR-4747-5p, hsa-miR-4748, hsa-miR-4749-3p, hsa-miR-4749-5p, hsa-miR-4750-3p, hsa-miR-4750-5p, hsa-miR-4751, hsa-miR-4752, hsa-miR-4753-3p, hsa-miR-4753-5p, hsa-miR-4755-3p, hsa-miR-4755-5p, hsa-miR-4756-3p, hsa-miR-4756-5p, hsa-miR-4757-3p, hsa-miR-4757-5p,
hsa-miR-4758-3p, hsa-miR-4758-5p, hsa-miR-4759, hsa-miR-4760-3p, hsa-miR-4760-5p, hsa-miR-4761-3p, hsa-miR-4761-5p, hsa-miR-4762-3p, hsa-miR-4762-5p, hsa-miR-4763-3p, hsa-miR-4763-5p, hsa-miR-4764-3p, hsa-miR-4764-5p, hsa-miR-4765, hsa-miR-4766-3p, hsa-miR-4766-5p, hsa-miR-4767, hsa-miR-4768-3p, hsa-miR-4768-5p, hsa-miR-4769-3p, hsa-miR-4769-5p, hsa-miR-4770, hsa-miR-4771, hsa-miR-4772-3p, hsa-miR-4772-5p,
hsa-miR-4773, hsa-miR-4774-3p, hsa-miR-4774-5p, hsa-miR-4775, hsa-miR-4776-3p, hsa-miR-4776-5p, hsa-miR-4777-3p, hsa-miR-4777-5p, hsa-miR-4778-3p, hsa-miR-4778-5p, hsa-miR-4779, hsa-miR-4780, hsa-miR-4781-3p, hsa-miR-4781-5p, hsa-miR-4782-3p, hsa-miR-4782-5p, hsa-miR-4783-3p, hsa-miR-4783-5p, hsa-miR-4784, hsa-miR-4785, hsa-miR-4786-3p, hsa-miR-4786-5p, hsa-miR-4787-3p, hsa-miR-4787-5p, hsa-miR-4788,
hsa-miR-4789-3p, hsa-miR-4789-5p, hsa-miR-4790-3p, hsa-miR-4790-5p, hsa-miR-4791, hsa-miR-4793-3p, hsa-miR-4793-5p, hsa-miR-4794, hsa-miR-4795-3p, hsa-miR-4795-5p, hsa-miR-4796-3p, hsa-miR-4796-5p, hsa-miR-4797-3p, hsa-miR-4797-5p, hsa-miR-4798-3p, hsa-miR-4798-5p, hsa-miR-4799-3p, hsa-miR-4799-5p, hsa-miR-4800-3p, hsa-miR-4800-5p, hsa-miR-4801, hsa-miR-4802-3p, hsa-miR-4802-5p, hsa-miR-4803, hsa-miR-4804-3p,
hsa-miR-4804-5p, hsa-miR-483-3p, hsa-miR-483-5p, hsa-miR-484, hsa-miR-485-3p, hsa-miR-485-5p, hsa-miR-486-3p, hsa-miR-486-5p, hsa-miR-487a-3p, hsa-miR-487a-5p, hsa-miR-487b-3p, hsa-miR-487b-5p, hsa-miR-488-3p, hsa-miR-488-5p, hsa-miR-489-3p, hsa-miR-489-5p, hsa-miR-490-3p, hsa-miR-490-5p, hsa-miR-491-3p, hsa-miR-491-5p, hsa-miR-492, hsa-miR-493-3p, hsa-miR-493-5p, hsa-miR-494-3p, hsa-miR-494-5p,
hsa-miR-495-3p, hsa-miR-495-5p, hsa-miR-496, hsa-miR-497-3p, hsa-miR-497-5p, hsa-miR-498-5p, hsa-miR-4999-3p, hsa-miR-4999-5p, hsa-miR-499a-3p, hsa-miR-499a-5p, hsa-miR-499b-3p, hsa-miR-499b-5p, hsa-miR-5000-3p, hsa-miR-5000-5p, hsa-miR-5001-3p, hsa-miR-5001-5p, hsa-miR-5002-3p, hsa-miR-5002-5p, hsa-miR-5003-3p, hsa-miR-5003-5p, hsa-miR-5004-3p, hsa-miR-5004-5p, hsa-miR-5006-3p, hsa-miR-5006-5p, hsa-miR-5007-3p,
hsa-miR-5007-5p, hsa-miR-5008-3p, hsa-miR-5008-5p, hsa-miR-5009-3p, hsa-miR-5009-5p, hsa-miR-500a-3p, hsa-miR-500a-5p, hsa-miR-500b-3p, hsa-miR-500b-5p, hsa-miR-501-3p, hsa-miR-501-5p, hsa-miR-5010-3p, hsa-miR-5010-5p, hsa-miR-5011-3p, hsa-miR-5011-5p, hsa-miR-502-3p, hsa-miR-502-5p, hsa-miR-503-3p, hsa-miR-503-5p, hsa-miR-504-3p, hsa-miR-504-5p, hsa-miR-5047, hsa-miR-505-3p, hsa-miR-505-5p, hsa-miR-506-3p,
hsa-miR-506-5p, hsa-miR-507, hsa-miR-508-3p, hsa-miR-508-5p, hsa-miR-5087, hsa-miR-5088-3p, hsa-miR-5088-5p, hsa-miR-5089-3p, hsa-miR-5089-5p, hsa-miR-509-3-5p, hsa-miR-509-3p, hsa-miR-509-5p, hsa-miR-5090, hsa-miR-5091, hsa-miR-5092, hsa-miR-5093, hsa-miR-5094, hsa-miR-510-3p, hsa-miR-510-5p, hsa-miR-5100, hsa-miR-511-3p, hsa-miR-511-5p, hsa-miR-512-3p, hsa-miR-512-5p, hsa-miR-513a-3p,
hsa-miR-513a-5p, hsa-miR-513b-3p, hsa-miR-513b-5p, hsa-miR-513c-3p, hsa-miR-513c-5p, hsa-miR-514a-3p, hsa-miR-514a-5p, hsa-miR-514b-3p, hsa-miR-514b-5p, hsa-miR-515-3p, hsa-miR-515-5p, hsa-miR-516a-3p, hsa-miR-516a-5p, hsa-miR-516b-3p, hsa-miR-516b-5p, hsa-miR-517-5p, hsa-miR-517a-3p, hsa-miR-517b-3p, hsa-miR-517c-3p, hsa-miR-5186, hsa-miR-5187-3p, hsa-miR-5187-5p, hsa-miR-5188, hsa-miR-5189-3p, hsa-miR-5189-5p,
hsa-miR-518a-3p, hsa-miR-518a-5p, hsa-miR-518b, hsa-miR-518c-3p, hsa-miR-518c-5p, hsa-miR-518d-3p, hsa-miR-518d-5p, hsa-miR-518e-3p, hsa-miR-518e-5p, hsa-miR-518f-3p, hsa-miR-518f-5p, hsa-miR-5190, hsa-miR-5191, hsa-miR-5192, hsa-miR-5193, hsa-miR-5194, hsa-miR-5195-3p, hsa-miR-5195-5p, hsa-miR-5196-3p, hsa-miR-5196-5p, hsa-miR-5197-3p, hsa-miR-5197-5p, hsa-miR-519a-3p, hsa-miR-519a-5p, hsa-miR-519b-3p,
hsa-miR-519b-5p, hsa-miR-519c-3p, hsa-miR-519c-5p, hsa-miR-519d-3p, hsa-miR-519d-5p, hsa-miR-519e-3p, hsa-miR-519e-5p, hsa-miR-520a-3p, hsa-miR-520a-5p, hsa-miR-520b-3p, hsa-miR-520c-3p, hsa-miR-520c-5p, hsa-miR-520d-3p, hsa-miR-520d-5p, hsa-miR-520e-3p, hsa-miR-520f-3p, hsa-miR-520f-5p, hsa-miR-520g-3p, hsa-miR-520g-5p, hsa-miR-520h, hsa-miR-521, hsa-miR-522-3p, hsa-miR-522-5p, hsa-miR-523-5p, hsa-miR-524-3p,
hsa-miR-524-5p, hsa-miR-525-3p, hsa-miR-525-5p, hsa-miR-526a-5p, hsa-miR-526b-3p, hsa-miR-526b-5p, hsa-miR-527, hsa-miR-532-3p, hsa-miR-532-5p, hsa-miR-539-3p, hsa-miR-539-5p, hsa-miR-541-3p, hsa-miR-541-5p, hsa-miR-542-3p, hsa-miR-542-5p, hsa-miR-543, hsa-miR-544a, hsa-miR-544b, hsa-miR-545-3p, hsa-miR-545-5p, hsa-miR-548a-3p, hsa-miR-548a-5p, hsa-miR-548aa, hsa-miR-548ab, hsa-miR-548ac,
hsa-miR-548ad-3p, hsa-miR-548ad-5p, hsa-miR-548ae-3p, hsa-miR-548ae-5p, hsa-miR-548ag, hsa-miR-548ah-3p, hsa-miR-548ah-5p, hsa-miR-548ai, hsa-miR-548aj-3p, hsa-miR-548aj-5p, hsa-miR-548ak, hsa-miR-548al, hsa-miR-548am-3p, hsa-miR-548am-5p, hsa-miR-548an, hsa-miR-548ao-3p, hsa-miR-548ao-5p, hsa-miR-548ap-3p, hsa-miR-548ap-5p, hsa-miR-548aq-3p, hsa-miR-548aq-5p, hsa-miR-548ar-3p, hsa-miR-548ar-5p, hsa-miR-548as-3p, hsa-miR-548as-5p,
hsa-miR-548at-3p, hsa-miR-548at-5p, hsa-miR-548au-3p, hsa-miR-548au-5p, hsa-miR-548av-3p, hsa-miR-548av-5p, hsa-miR-548aw, hsa-miR-548ax, hsa-miR-548ay-3p, hsa-miR-548ay-5p, hsa-miR-548az-3p, hsa-miR-548az-5p, hsa-miR-548b-3p, hsa-miR-548b-5p, hsa-miR-548ba, hsa-miR-548bb-3p, hsa-miR-548bb-5p, hsa-miR-548c-3p, hsa-miR-548c-5p, hsa-miR-548d-3p, hsa-miR-548d-5p, hsa-miR-548e-3p, hsa-miR-548e-5p, hsa-miR-548f-3p, hsa-miR-548f-5p,
hsa-miR-548g-3p, hsa-miR-548g-5p, hsa-miR-548h-3p, hsa-miR-548h-5p, hsa-miR-548i, hsa-miR-548j-3p, hsa-miR-548j-5p, hsa-miR-548k, hsa-miR-548l, hsa-miR-548m, hsa-miR-548n, hsa-miR-548o-3p, hsa-miR-548o-5p, hsa-miR-548p, hsa-miR-548q, hsa-miR-548s, hsa-miR-548t-3p, hsa-miR-548t-5p, hsa-miR-548u, hsa-miR-548v, hsa-miR-548w, hsa-miR-548x-3p, hsa-miR-548x-5p, hsa-miR-548y, hsa-miR-548z,
hsa-miR-549a-3p, hsa-miR-550a-3-5p, hsa-miR-550a-3p, hsa-miR-550a-5p, hsa-miR-550b-2-5p, hsa-miR-550b-3p, hsa-miR-551a, hsa-miR-551b-3p, hsa-miR-551b-5p, hsa-miR-552-3p, hsa-miR-552-5p, hsa-miR-553, hsa-miR-554, hsa-miR-555, hsa-miR-556-3p, hsa-miR-556-5p, hsa-miR-557, hsa-miR-5571-3p, hsa-miR-5571-5p, hsa-miR-5572, hsa-miR-5579-3p, hsa-miR-5579-5p, hsa-miR-558, hsa-miR-5580-3p, hsa-miR-5580-5p,
hsa-miR-5581-3p, hsa-miR-5581-5p, hsa-miR-5582-3p, hsa-miR-5582-5p, hsa-miR-5583-3p, hsa-miR-5583-5p, hsa-miR-5584-3p, hsa-miR-5584-5p, hsa-miR-5585-3p, hsa-miR-5585-5p, hsa-miR-5586-3p, hsa-miR-5586-5p, hsa-miR-5587-3p, hsa-miR-5587-5p, hsa-miR-5588-3p, hsa-miR-5588-5p, hsa-miR-5589-3p, hsa-miR-5589-5p, hsa-miR-559, hsa-miR-5590-3p, hsa-miR-5590-5p, hsa-miR-5591-3p, hsa-miR-5591-5p, hsa-miR-561-3p, hsa-miR-561-5p,
hsa-miR-562, hsa-miR-563, hsa-miR-564, hsa-miR-567, hsa-miR-568, hsa-miR-5680, hsa-miR-5681a, hsa-miR-5681b, hsa-miR-5682, hsa-miR-5683, hsa-miR-5684, hsa-miR-5685, hsa-miR-5687, hsa-miR-5688, hsa-miR-5689, hsa-miR-569, hsa-miR-5690, hsa-miR-5691, hsa-miR-5692a, hsa-miR-5692b, hsa-miR-5692c, hsa-miR-5693, hsa-miR-5694, hsa-miR-5695, hsa-miR-5696,
hsa-miR-5697, hsa-miR-5698, hsa-miR-5699-3p, hsa-miR-5699-5p, hsa-miR-570-3p, hsa-miR-570-5p, hsa-miR-5700, hsa-miR-5701, hsa-miR-5702, hsa-miR-5703, hsa-miR-5704, hsa-miR-5706, hsa-miR-5707, hsa-miR-5708, hsa-miR-571, hsa-miR-572, hsa-miR-573, hsa-miR-5739, hsa-miR-574-3p, hsa-miR-574-5p, hsa-miR-575, hsa-miR-576-3p, hsa-miR-576-5p, hsa-miR-577, hsa-miR-578,
hsa-miR-5787, hsa-miR-579-3p, hsa-miR-580-3p, hsa-miR-580-5p, hsa-miR-581, hsa-miR-582-3p, hsa-miR-582-5p, hsa-miR-583, hsa-miR-584-3p, hsa-miR-584-5p, hsa-miR-585-3p, hsa-miR-585-5p, hsa-miR-586, hsa-miR-587, hsa-miR-588, hsa-miR-589-3p, hsa-miR-589-5p, hsa-miR-590-3p, hsa-miR-590-5p, hsa-miR-591, hsa-miR-592, hsa-miR-593-3p, hsa-miR-593-5p, hsa-miR-595, hsa-miR-596,
hsa-miR-597-3p, hsa-miR-597-5p, hsa-miR-598-3p, hsa-miR-598-5p, hsa-miR-599, hsa-miR-600, hsa-miR-601, hsa-miR-602, hsa-miR-603, hsa-miR-604, hsa-miR-605-3p, hsa-miR-605-5p, hsa-miR-606, hsa-miR-6068, hsa-miR-6069, hsa-miR-607, hsa-miR-6070, hsa-miR-6071, hsa-miR-6072, hsa-miR-6073, hsa-miR-6074, hsa-miR-6075, hsa-miR-6076, hsa-miR-6077, hsa-miR-6078,
hsa-miR-6079, hsa-miR-608, hsa-miR-6080, hsa-miR-6081, hsa-miR-6082, hsa-miR-6083, hsa-miR-6085, hsa-miR-6086, hsa-miR-6088, hsa-miR-6089, hsa-miR-609, hsa-miR-6090, hsa-miR-610, hsa-miR-611, hsa-miR-612, hsa-miR-6124, hsa-miR-6125, hsa-miR-6126, hsa-miR-6127, hsa-miR-6128, hsa-miR-6129, hsa-miR-613, hsa-miR-6130, hsa-miR-6131, hsa-miR-6132,
hsa-miR-6133, hsa-miR-6134, hsa-miR-614, hsa-miR-615-3p, hsa-miR-615-5p, hsa-miR-616-3p, hsa-miR-616-5p, hsa-miR-6165, hsa-miR-617, hsa-miR-618, hsa-miR-619-3p, hsa-miR-619-5p, hsa-miR-620, hsa-miR-621, hsa-miR-622, hsa-miR-623, hsa-miR-624-3p, hsa-miR-624-5p, hsa-miR-625-3p, hsa-miR-625-5p, hsa-miR-626, hsa-miR-627-3p, hsa-miR-627-5p, hsa-miR-628-3p, hsa-miR-628-5p,
hsa-miR-629-3p, hsa-miR-629-5p, hsa-miR-630, hsa-miR-631, hsa-miR-632, hsa-miR-633, hsa-miR-634, hsa-miR-635, hsa-miR-636, hsa-miR-637, hsa-miR-638, hsa-miR-639, hsa-miR-640, hsa-miR-641, hsa-miR-642a-3p, hsa-miR-642a-5p, hsa-miR-642b-3p, hsa-miR-642b-5p, hsa-miR-643, hsa-miR-644a, hsa-miR-645, hsa-miR-646, hsa-miR-647, hsa-miR-648, hsa-miR-649,
hsa-miR-6499-3p, hsa-miR-6499-5p, hsa-miR-650, hsa-miR-6500-3p, hsa-miR-6500-5p, hsa-miR-6501-3p, hsa-miR-6501-5p, hsa-miR-6502-3p, hsa-miR-6502-5p, hsa-miR-6503-3p, hsa-miR-6503-5p, hsa-miR-6504-3p, hsa-miR-6504-5p, hsa-miR-6505-3p, hsa-miR-6505-5p, hsa-miR-6506-3p, hsa-miR-6506-5p, hsa-miR-6507-3p, hsa-miR-6507-5p, hsa-miR-6508-3p, hsa-miR-6508-5p, hsa-miR-6509-3p, hsa-miR-6509-5p, hsa-miR-651-3p, hsa-miR-651-5p,
hsa-miR-6510-3p, hsa-miR-6510-5p, hsa-miR-6511a-3p, hsa-miR-6511a-5p, hsa-miR-6511b-3p, hsa-miR-6511b-5p, hsa-miR-6512-3p, hsa-miR-6512-5p, hsa-miR-6513-3p, hsa-miR-6513-5p, hsa-miR-6514-3p, hsa-miR-6514-5p, hsa-miR-6515-3p, hsa-miR-6515-5p, hsa-miR-6516-3p, hsa-miR-6516-5p, hsa-miR-652-3p, hsa-miR-652-5p, hsa-miR-653-3p, hsa-miR-653-5p, hsa-miR-654-3p, hsa-miR-654-5p, hsa-miR-655-3p, hsa-miR-655-5p, hsa-miR-656-3p,
hsa-miR-656-5p, hsa-miR-657, hsa-miR-658, hsa-miR-659-3p, hsa-miR-659-5p, hsa-miR-660-3p, hsa-miR-660-5p, hsa-miR-661, hsa-miR-662, hsa-miR-663a, hsa-miR-663b, hsa-miR-664a-3p, hsa-miR-664a-5p, hsa-miR-664b-3p, hsa-miR-664b-5p, hsa-miR-665, hsa-miR-668-3p, hsa-miR-668-5p, hsa-miR-670-3p, hsa-miR-670-5p, hsa-miR-671-3p, hsa-miR-671-5p, hsa-miR-6715a-3p, hsa-miR-6715b-3p, hsa-miR-6715b-5p,
hsa-miR-6716-3p, hsa-miR-6716-5p, hsa-miR-6717-5p, hsa-miR-6718-5p, hsa-miR-6719-3p, hsa-miR-6720-3p, hsa-miR-6720-5p, hsa-miR-6721-5p, hsa-miR-6722-3p, hsa-miR-6722-5p, hsa-miR-6724-5p, hsa-miR-6726-3p, hsa-miR-6726-5p, hsa-miR-6727-3p, hsa-miR-6727-5p, hsa-miR-6728-3p, hsa-miR-6728-5p, hsa-miR-6729-3p, hsa-miR-6729-5p, hsa-miR-6730-3p, hsa-miR-6730-5p, hsa-miR-6731-3p, hsa-miR-6731-5p, hsa-miR-6732-3p, hsa-miR-6732-5p,
hsa-miR-6733-3p, hsa-miR-6733-5p, hsa-miR-6734-3p, hsa-miR-6734-5p, hsa-miR-6735-3p, hsa-miR-6735-5p, hsa-miR-6736-3p, hsa-miR-6736-5p, hsa-miR-6737-3p, hsa-miR-6737-5p, hsa-miR-6738-3p, hsa-miR-6738-5p, hsa-miR-6739-3p, hsa-miR-6739-5p, hsa-miR-6740-3p, hsa-miR-6740-5p, hsa-miR-6741-3p, hsa-miR-6741-5p, hsa-miR-6742-3p, hsa-miR-6742-5p, hsa-miR-6743-3p, hsa-miR-6743-5p, hsa-miR-6744-3p, hsa-miR-6744-5p, hsa-miR-6745,
hsa-miR-6746-3p, hsa-miR-6746-5p, hsa-miR-6747-3p, hsa-miR-6747-5p, hsa-miR-6748-3p, hsa-miR-6748-5p, hsa-miR-6749-3p, hsa-miR-6749-5p, hsa-miR-675-3p, hsa-miR-675-5p, hsa-miR-6750-3p, hsa-miR-6750-5p, hsa-miR-6751-3p, hsa-miR-6751-5p, hsa-miR-6752-3p, hsa-miR-6752-5p, hsa-miR-6753-3p, hsa-miR-6753-5p, hsa-miR-6754-3p, hsa-miR-6754-5p, hsa-miR-6755-3p, hsa-miR-6755-5p, hsa-miR-6756-3p, hsa-miR-6756-5p, hsa-miR-6757-3p,
hsa-miR-6757-5p, hsa-miR-6758-3p, hsa-miR-6758-5p, hsa-miR-6759-3p, hsa-miR-6759-5p, hsa-miR-676-3p, hsa-miR-676-5p, hsa-miR-6760-3p, hsa-miR-6760-5p, hsa-miR-6761-3p, hsa-miR-6761-5p, hsa-miR-6762-3p, hsa-miR-6762-5p, hsa-miR-6763-3p, hsa-miR-6763-5p, hsa-miR-6764-3p, hsa-miR-6764-5p, hsa-miR-6765-3p, hsa-miR-6765-5p, hsa-miR-6766-3p, hsa-miR-6766-5p, hsa-miR-6767-3p, hsa-miR-6768-3p, hsa-miR-6768-5p, hsa-miR-6769a-3p,
hsa-miR-6769a-5p, hsa-miR-6769b-3p, hsa-miR-6769b-5p, hsa-miR-6770-3p, hsa-miR-6770-5p, hsa-miR-6771-3p, hsa-miR-6771-5p, hsa-miR-6772-3p, hsa-miR-6772-5p, hsa-miR-6773-3p, hsa-miR-6773-5p, hsa-miR-6774-3p, hsa-miR-6774-5p, hsa-miR-6775-3p, hsa-miR-6775-5p, hsa-miR-6776-3p, hsa-miR-6776-5p, hsa-miR-6777-3p, hsa-miR-6777-5p, hsa-miR-6778-3p, hsa-miR-6778-5p, hsa-miR-6779-3p, hsa-miR-6779-5p, hsa-miR-6780a-3p, hsa-miR-6780a-5p,
hsa-miR-6780b-3p, hsa-miR-6780b-5p, hsa-miR-6781-3p, hsa-miR-6781-5p, hsa-miR-6782-3p, hsa-miR-6782-5p, hsa-miR-6783-3p, hsa-miR-6783-5p, hsa-miR-6784-3p, hsa-miR-6784-5p, hsa-miR-6785-3p, hsa-miR-6785-5p, hsa-miR-6786-3p, hsa-miR-6786-5p, hsa-miR-6787-3p, hsa-miR-6787-5p, hsa-miR-6788-3p, hsa-miR-6788-5p, hsa-miR-6789-3p, hsa-miR-6789-5p, hsa-miR-6790-3p, hsa-miR-6790-5p, hsa-miR-6791-3p, hsa-miR-6791-5p, hsa-miR-6792-3p,
hsa-miR-6792-5p, hsa-miR-6793-3p, hsa-miR-6793-5p, hsa-miR-6794-3p, hsa-miR-6794-5p, hsa-miR-6795-3p, hsa-miR-6795-5p, hsa-miR-6796-3p, hsa-miR-6796-5p, hsa-miR-6797-3p, hsa-miR-6797-5p, hsa-miR-6798-3p, hsa-miR-6798-5p, hsa-miR-6799-3p, hsa-miR-6799-5p, hsa-miR-6800-3p, hsa-miR-6800-5p, hsa-miR-6801-3p, hsa-miR-6801-5p, hsa-miR-6802-3p, hsa-miR-6802-5p, hsa-miR-6803-3p, hsa-miR-6803-5p, hsa-miR-6804-3p, hsa-miR-6804-5p,
hsa-miR-6805-3p, hsa-miR-6805-5p, hsa-miR-6806-3p, hsa-miR-6806-5p, hsa-miR-6807-3p, hsa-miR-6807-5p, hsa-miR-6808-3p, hsa-miR-6808-5p, hsa-miR-6809-3p, hsa-miR-6809-5p, hsa-miR-6810-3p, hsa-miR-6810-5p, hsa-miR-6811-3p, hsa-miR-6811-5p, hsa-miR-6812-3p, hsa-miR-6812-5p, hsa-miR-6813-3p, hsa-miR-6813-5p, hsa-miR-6814-3p, hsa-miR-6814-5p, hsa-miR-6815-3p, hsa-miR-6815-5p, hsa-miR-6816-3p, hsa-miR-6816-5p, hsa-miR-6817-3p,
hsa-miR-6817-5p, hsa-miR-6818-3p, hsa-miR-6818-5p, hsa-miR-6819-3p, hsa-miR-6819-5p, hsa-miR-6820-3p, hsa-miR-6820-5p, hsa-miR-6821-3p, hsa-miR-6821-5p, hsa-miR-6822-3p, hsa-miR-6822-5p, hsa-miR-6823-3p, hsa-miR-6823-5p, hsa-miR-6824-3p, hsa-miR-6824-5p, hsa-miR-6825-3p, hsa-miR-6825-5p, hsa-miR-6826-3p, hsa-miR-6826-5p, hsa-miR-6827-3p, hsa-miR-6827-5p, hsa-miR-6828-3p, hsa-miR-6828-5p, hsa-miR-6829-3p, hsa-miR-6829-5p,
hsa-miR-6830-3p, hsa-miR-6830-5p, hsa-miR-6831-3p, hsa-miR-6831-5p, hsa-miR-6832-3p, hsa-miR-6832-5p, hsa-miR-6833-3p, hsa-miR-6833-5p, hsa-miR-6834-3p, hsa-miR-6834-5p, hsa-miR-6835-3p, hsa-miR-6835-5p, hsa-miR-6836-3p, hsa-miR-6836-5p, hsa-miR-6837-3p, hsa-miR-6837-5p, hsa-miR-6838-3p, hsa-miR-6838-5p, hsa-miR-6839-3p, hsa-miR-6839-5p, hsa-miR-6840-3p, hsa-miR-6840-5p, hsa-miR-6841-3p, hsa-miR-6841-5p, hsa-miR-6842-3p,
hsa-miR-6842-5p, hsa-miR-6843-3p, hsa-miR-6844, hsa-miR-6845-3p, hsa-miR-6845-5p, hsa-miR-6846-3p, hsa-miR-6846-5p, hsa-miR-6847-3p, hsa-miR-6847-5p, hsa-miR-6848-3p, hsa-miR-6848-5p, hsa-miR-6849-3p, hsa-miR-6849-5p, hsa-miR-6850-3p, hsa-miR-6850-5p, hsa-miR-6851-3p, hsa-miR-6851-5p, hsa-miR-6852-3p, hsa-miR-6852-5p, hsa-miR-6853-3p, hsa-miR-6853-5p, hsa-miR-6854-3p, hsa-miR-6854-5p, hsa-miR-6855-3p, hsa-miR-6855-5p,
hsa-miR-6856-3p, hsa-miR-6856-5p, hsa-miR-6857-3p, hsa-miR-6857-5p, hsa-miR-6858-3p, hsa-miR-6858-5p, hsa-miR-6859-3p, hsa-miR-6859-5p, hsa-miR-6860, hsa-miR-6861-3p, hsa-miR-6861-5p, hsa-miR-6862-3p, hsa-miR-6862-5p, hsa-miR-6863, hsa-miR-6864-3p, hsa-miR-6864-5p, hsa-miR-6865-3p, hsa-miR-6865-5p, hsa-miR-6866-3p, hsa-miR-6866-5p, hsa-miR-6867-3p, hsa-miR-6867-5p, hsa-miR-6868-3p, hsa-miR-6868-5p, hsa-miR-6869-3p,
hsa-miR-6869-5p, hsa-miR-6870-3p, hsa-miR-6870-5p, hsa-miR-6871-3p, hsa-miR-6871-5p, hsa-miR-6872-3p, hsa-miR-6872-5p, hsa-miR-6873-3p, hsa-miR-6873-5p, hsa-miR-6874-3p, hsa-miR-6874-5p, hsa-miR-6875-3p, hsa-miR-6875-5p, hsa-miR-6876-3p, hsa-miR-6876-5p, hsa-miR-6877-3p, hsa-miR-6877-5p, hsa-miR-6878-3p, hsa-miR-6878-5p, hsa-miR-6879-3p, hsa-miR-6879-5p, hsa-miR-6880-3p, hsa-miR-6880-5p, hsa-miR-6881-3p, hsa-miR-6881-5p,
hsa-miR-6882-3p, hsa-miR-6882-5p, hsa-miR-6883-3p, hsa-miR-6883-5p, hsa-miR-6884-3p, hsa-miR-6884-5p, hsa-miR-6885-3p, hsa-miR-6885-5p, hsa-miR-6886-3p, hsa-miR-6886-5p, hsa-miR-6887-3p, hsa-miR-6887-5p, hsa-miR-6888-3p, hsa-miR-6888-5p, hsa-miR-6889-3p, hsa-miR-6889-5p, hsa-miR-6890-3p, hsa-miR-6890-5p, hsa-miR-6891-3p, hsa-miR-6891-5p, hsa-miR-6892-3p, hsa-miR-6892-5p, hsa-miR-6893-3p, hsa-miR-6893-5p, hsa-miR-6894-3p,
hsa-miR-6894-5p, hsa-miR-6895-3p, hsa-miR-6895-5p, hsa-miR-7-1-3p, hsa-miR-7-2-3p, hsa-miR-7-5p, hsa-miR-708-3p, hsa-miR-708-5p, hsa-miR-7106-3p, hsa-miR-7106-5p, hsa-miR-7107-3p, hsa-miR-7107-5p, hsa-miR-7108-3p, hsa-miR-7108-5p, hsa-miR-7109-3p, hsa-miR-7109-5p, hsa-miR-711, hsa-miR-7110-3p, hsa-miR-7110-5p, hsa-miR-7111-3p, hsa-miR-7111-5p, hsa-miR-7112-3p, hsa-miR-7112-5p, hsa-miR-7113-3p, hsa-miR-7113-5p,
hsa-miR-7114-3p, hsa-miR-7114-5p, hsa-miR-7150, hsa-miR-7151-3p, hsa-miR-7151-5p, hsa-miR-7152-3p, hsa-miR-7152-5p, hsa-miR-7153-3p, hsa-miR-7153-5p, hsa-miR-7154-3p, hsa-miR-7154-5p, hsa-miR-7155-3p, hsa-miR-7155-5p, hsa-miR-7156-3p, hsa-miR-7156-5p, hsa-miR-7157-3p, hsa-miR-7157-5p, hsa-miR-7158-3p, hsa-miR-7158-5p, hsa-miR-7159-3p, hsa-miR-7159-5p, hsa-miR-7160-3p, hsa-miR-7160-5p, hsa-miR-7161-3p, hsa-miR-7161-5p,
hsa-miR-7162-3p, hsa-miR-7162-5p, hsa-miR-718, hsa-miR-744-3p, hsa-miR-744-5p, hsa-miR-7515, hsa-miR-758-3p, hsa-miR-758-5p, hsa-miR-759, hsa-miR-760, hsa-miR-761, hsa-miR-762, hsa-miR-764, hsa-miR-765, hsa-miR-766-3p, hsa-miR-766-5p, hsa-miR-767-3p, hsa-miR-767-5p, hsa-miR-769-3p, hsa-miR-769-5p, hsa-miR-770-5p, hsa-miR-7702, hsa-miR-7703, hsa-miR-7704, hsa-miR-7705,
hsa-miR-7706, hsa-miR-7843-3p, hsa-miR-7843-5p, hsa-miR-7844-5p, hsa-miR-7845-5p, hsa-miR-7846-3p, hsa-miR-7847-3p, hsa-miR-7848-3p, hsa-miR-7849-3p, hsa-miR-7850-5p, hsa-miR-7851-3p, hsa-miR-7852-3p, hsa-miR-7853-5p, hsa-miR-7854-3p, hsa-miR-7855-5p, hsa-miR-7856-5p, hsa-miR-7973, hsa-miR-7974, hsa-miR-7975, hsa-miR-7976, hsa-miR-7977, hsa-miR-7978, hsa-miR-802, hsa-miR-8052, hsa-miR-8053,
hsa-miR-8054, hsa-miR-8055, hsa-miR-8056, hsa-miR-8057, hsa-miR-8058, hsa-miR-8059, hsa-miR-8060, hsa-miR-8061, hsa-miR-8062, hsa-miR-8063, hsa-miR-8064, hsa-miR-8065, hsa-miR-8066, hsa-miR-8067, hsa-miR-8068, hsa-miR-8069, hsa-miR-8070, hsa-miR-8071, hsa-miR-8072, hsa-miR-8073, hsa-miR-8074, hsa-miR-8075, hsa-miR-8076, hsa-miR-8077, hsa-miR-8078,
hsa-miR-8079, hsa-miR-8080, hsa-miR-8081, hsa-miR-8082, hsa-miR-8083, hsa-miR-8084, hsa-miR-8085, hsa-miR-8086, hsa-miR-8087, hsa-miR-8088, hsa-miR-8089, hsa-miR-8485, hsa-miR-873-3p, hsa-miR-873-5p, hsa-miR-874-3p, hsa-miR-874-5p, hsa-miR-875-3p, hsa-miR-875-5p, hsa-miR-876-3p, hsa-miR-876-5p, hsa-miR-877-3p, hsa-miR-877-5p, hsa-miR-885-3p, hsa-miR-885-5p, hsa-miR-887-3p,
hsa-miR-887-5p, hsa-miR-888-3p, hsa-miR-888-5p, hsa-miR-889-3p, hsa-miR-889-5p, hsa-miR-890, hsa-miR-891a-3p, hsa-miR-891a-5p, hsa-miR-891b, hsa-miR-892a, hsa-miR-892b, hsa-miR-892c-3p, hsa-miR-892c-5p, hsa-miR-9-3p, hsa-miR-9-5p, hsa-miR-920, hsa-miR-921, hsa-miR-922, hsa-miR-924, hsa-miR-92a-1-5p, hsa-miR-92a-2-5p, hsa-miR-92a-3p, hsa-miR-92b-3p, hsa-miR-92b-5p, hsa-miR-93-3p,
hsa-miR-93-5p, hsa-miR-933, hsa-miR-934, hsa-miR-935, hsa-miR-936, hsa-miR-937-3p, hsa-miR-937-5p, hsa-miR-938, hsa-miR-939-3p, hsa-miR-939-5p, hsa-miR-940, hsa-miR-941, hsa-miR-942-3p, hsa-miR-942-5p, hsa-miR-943, hsa-miR-944, hsa-miR-95-3p, hsa-miR-95-5p, hsa-miR-9500, hsa-miR-96-3p, hsa-miR-96-5p, hsa-miR-98-3p, hsa-miR-98-5p, hsa-miR-99a-3p, hsa-miR-99a-5p,
hsa-miR-99b-3p, hsa-miR-99b-5p

microRNA set: nucleus (GO:0005634)
